Organism: Homo sapiens
Source: DisGeNET, all sources
Class: Disease or Syndrome

Score below 0.1, mostly text-mined (6):
GLB1 HEXA OGA HEXB PNP NPC1

Disease: Gangliosidoses
UMLS: C0017083
